Organism: Xenopus tropicalis
Source: Gene Ontology annotations
Aspect: molecular function
Evidence codes: IBA biological aspect of ancestor; ISS sequence or structural similarity

Genes annotated directly (2):
- actn1 (actinin alpha 1): enables, ISS
- synm (synemin): enables, IBA

GO term: vinculin binding
Binding to vinculin, a protein found in muscle, fibroblasts, and epithelial cells that binds actin and appears to mediate attachment of actin filaments to integral proteins of the plasma membrane.
Identifier: GO:0017166
Parent terms: is a cytoskeletal protein binding
